NKX2-5 human tf ARCHS4 coexpression
Homo sapiens, Enrichr library ARCHS4 TFs Coexp

Set type: genes whose expression correlates most with the named gene across public RNA-seq samples
Resource: http://amp.pharm.mssm.edu/archs4

Genes (299):
GATA6 PLN ALYREF POLRMT RNF40 KRABD3 PRPF19 XRCC3 HOXD10 ZNF629 CNN1 MYBBP1A SLC8A1 OBSL1 RP6-24A23.6 LRRN4 MXRA7 ALPK3 MYH7 CSDC2 ADRA2C SLC25A4 HES4 PWP2 CCDC86
SPEG MYOZ2 MYLK3 TBX5 MRPS12 CDC25A CORIN IRF2BP1 SCN5A PALM2AKAP2 ZNF768 TBX20 PUSL1 CHRM2 TPM1 CACNA1C GYS1 PPP1R12B HASPIN SRM UBE2S MRPL4 ITGB1BP2 U2AF2 ENTREP1
ZMYND19 PRR22 SYNPO2L CHCHD10 COL21A1 ORC6 LRRC10 NT5C3B HOXC4 DHX30 SIPA1L2 POPDC1 ADCY6 PKP2 CLUH SPHKAP SCARF2 DES HOXD13 HSPB7 TTN IRX6 CSNK1E SMYD1 H2AX
TRIM28 PALLD PGM5 PLEKHA7 SNRPB NME2 MNX1 TRIM63 NKX2-4 CTNNA3 OBSCN GTF3C1 TBX1 RPL27 SMAD6 IL17REL DOK4 JPH2 RYR2 EPN1 MYOM1 RBM20 GATA4 MYL4 MYL3
TMEM161A PGAM5 UBE2SP1 GPC1 RANBP1 KIF1C GCOM1 PKN3 IRS4 SAMD4A HAND2 MYOM2 POLDIP2 MYL9 MLIP RBM24 MRPS2 MAZ NRTN CKMT2 HOXC9 ATPAF1 INO80E BAMBI PDLIM5
CDT1 SAMD11 ATP5F1D ANKRD1 IGSF9B SVIL FHL2 ISL2 STYXL2 PRSS42P PRICKLE1 NPY6RP SMO MRPL37 CS RPS2 HCN4 SDHA HOXB6 TBKBP1 EDF1 ZNF598 NAA10 CLPP UNC45B
COL11A2 ICMT RP11-166B14.1 NPPB FABP3 ADAM11 MYH7B MYBL2 TBX18 NEXN KCNIP2 KHSRP GOT1 CCDC141 MYL7 AURKAIP1 MEF2A EMD DDX54 SYDE1 RP11-415I12.2 TOMM40 HOXA11 ACO2 FZD9
FBXL19 SLC25A10 JMJD4 NPPA SENP3 CDKN2A TECRL AC013461.1 PTPN21 LDB3 INPP5A MCM2 PHB1 HOXD11 NEBL EMC10 CTB-50L17.10 TRAP1 ADPRHL1 COL4A5 COL2A1 SMG5 DGKI FILIP1 EEF2
UBE2M TNNI3K RHOQ RBM42 ATP2A2 MYO18B FHOD3 SNAPC4 POPDC2 PPP2R3B FOXC1 COL22A1 TCAP MTA1 STRN4 FOXD1 TCOF1 IRAK1 PRDM13 MYL2 CAND2 COL18A1 ZNF282 HRC ZNF503
LRP3 NCLN MYH6 SLC41A1 FOXRED2 CRIP2 AC005943.2 FBN2 ALPK2 FRMD8P1 ATAD3A MMP15 RRAD MYZAP CGNL1 MFN2 DMPK AKT1S1 C1QBP TNNI1 SETD1A ACTN2 CCHCR1 PRSS44P ENTREP3
PRELID1 TNNT2 CCDC85C MYOCD CYC1 TNNI3 STUB1 HMX1 SLC27A6 LMOD2 FLNC LAMB2 LAMA2 TRIM55 ARMC10 NOC2L ZNF703 TSPAN9 B4GALNT3 CDK16 GSTA7P RAC3 PPP5C KIF26B PES1
PHB2 AGRP ADRM1 AMOT LMNB2 GJA3 XIRP1 CASQ2 CSRP3 PRSS45P TNNC1 PFKP SNTA1 CDC34 SORBS2 PPP1R13B SMPX RPUSD1 MTUS2 MBD3 GPR148 SLC4A3 ADCY5 MRPL12
